microRNA set: AL844908.5
Species: Homo sapiens
Database: miEAA, NPInter mature

microRNAs (1):
- hsa-miR-106a-3p
